Organism: Homo sapiens
Source: Enrichr library miRTarBase 2017
Set type: experimentally supported targets of a microRNA
Resource: http://mirtarbase.mbc.nctu.edu.tw/

Genes (10):
PTCH1 RBMS1 PLCG2 ABCA12 PRLR PAN2 LTBP2 MSR1 KLF13 RAB22A

Gene set: hsa-miR-1249-3p
